Organism: Homo sapiens
Source: Harmonizome dataset TargetScan Predicted Nonconserved microRNA Targets
Set type: microRNA
Association: target gene-microRNA associations predicted using nonconserved miRNA seed sequences
Measurement: association by computational motif search

Genes (657):
PRMT2, HAUS5, MACROH2A1, RILPL2, ABHD4, SHOX, PTGDR, EXOSC1, EEIG1, MADCAM1, TOR1B, VDAC1, RPF1, ZP4, LYZ, JOSD1, FGF23, MRPS18C, NRARP, DDX42, C1QTNF2, DPEP1, UNC13B, PRKACB, SEMG2,
DET1, CPSF4, SP100, ANKRD36B, CLVS2, WDR27, FAM151B, PEG3, UBR1, ST6GALNAC5, RNF34, PPP3CB, NONO, NIFK, EIF1, SLC9B2, GDI2, OLFML1, PRMT6, RNASE3, IL18BP, CSRNP2, SOX14, EPB41L4B, PLAAT4,
SNX21, MKRN3, ARL5B, TADA3, TAS2R1, KRTAP4-6, ZNF10, P2RY4, ODAD1, CUL4A, RNASE2, LCE6A, IKZF4, CSPG4, ACLY, UBE2NL, IL2RG, DAAM2, MTHFS, SRP68, LYSMD3, SNPH, TM9SF1, GJB2, GYPE,
SLC16A2, TCL1B, PCDH7, LRRC38, ARMC6, DSEL, CDH8, UBXN1, HAP1, SUMO1, SRPK1, ST20-MTHFS, CCR5, SKA1, HOXA5, DST, ZSCAN30, ASXL1, ADGRL3, SPDL1, ERVV-1, PCP4L1, NYNRIN, ITIH4, SEMA4A,
PTAFR, TGFA, POLE3, ZFAND2B, PCDH11X, TNNT3, SSX7, SDAD1, EDEM3, FMN2, LRRC25, C20orf202, ATP1A3, ASPRV1, STX16, BCAM, ARL17A, COMMD7, PDCD6IP, LITAF, PCDH11Y, PDCD1LG2, COL22A1, PFN1, ADNP2,
MSRB2, REG4, CTDSP2, HNRNPH3, MAF, GPX2, CYP4B1, SPRY3, POLR2C, ARPP19, IL1A, SEC14L4, PPDPFL, HOXB9, ACP2, SS18L1, MISP, MRPL4, TBC1D9, SUGP2, KRTAP4-9, EFCAB14, ANKS6, CCND3, COMMD2,
CD164L2, SCAMP4, CEP70, RAB11FIP5, KCNN1, OTX1, CHD3, RASGRP4, XYLT1, NFATC4, SECTM1, BCL7B, EFNA3, CD99L2, PPIF, CDH3, LRRCC1, FOXJ2, PADI1, TRIM33, C5orf63, NMUR2, SLC9A8, CLCF1, TMEM268,
LRRC18, PDIA3, PLEKHA8, PPIC, CDH17, NLRP7, DACT3, FAM181B, PLIN1, MYL9, FAM131C, PTPN5, HGSNAT, FBRS, ZNF195, CDKAL1, MAP2K7, GNB1, IGSF11, PRPS2, CHST3, PTPMT1, SLC7A8, PIP4K2C, ZNF624,
LRCH4, TMEM145, RNF121, DTX3L, GABRR1, MINAR1, DUSP16, CLIC4, ZNF282, FGF1, ENPP1, AQP3, DESI1, SUPT3H, PPIL6, PLPP2, CLOCK, MTCL2, GPC6, ZNF616, KCNC4, IL1RAP, MAPK1IP1L, TRIM8, TRIM22,
PCDH1, SLC22A12, ZNF579, INTS3, GAS7, ZSWIM4, TMEM222, P2RY2, SYNJ1, FBXO44, FAM13A, KRTAP4-7, C6orf47, ZBTB4, ANKRD29, NEDD4, LIMD1, CACNB1, TRMU, TMEM127, KLHL24, ZBTB34, LSM12, ANO6, KRT80,
UBE2N, XPNPEP2, PRICKLE4, EHD1, WTAP, RHCG, TNFAIP8L2-SCNM1, STARD8, RNF144A, ZNF585B, CACNG6, TYR, STOX1, SCNM1, LCE2D, SRCAP, GLO1, MINDY3, FNDC4, PRKACA, BCLAF3, PEBP4, RANBP10, CECR2, ACSF3,
CLASP1, FCRL4, IL2RA, ATP1A2, GNAZ, PABPC1L2A, MPEG1, XIRP1, DNASE1L2, RAB9B, TBC1D13, PGBD5, PPM1B, RAPH1, ATP8A2, SMYD5, SPRN, BHLHE40, VAT1L, ZNF561-AS1, RAB21, RPS6KA2, RFTN2, TMPRSS2, UBE2D2,
GRK3, OLIG3, LMO4, AKIRIN2, PDZD4, ZMYM4, VGF, GLMP, PLPP5, NOLC1, CTDSPL2, KRTAP5-9, FKBP5, CCDC25, ENTPD1, C1orf216, RERG, FBXO42, SNAI2, NKX2-5, ARHGEF38, PAK2, MIMS2, GRIA4, SEPTIN4,
DCTN1, RNF213, TLCD3A, LDHD, ZFR, ALPI, F8, FCER2, CDYL, WASF1, PCM1, MID1, AXL, CD47, CCDC85C, EPOP, LYNX1, ERI2, ANKRD34C, CYLD, OLFM3, AFDN, GOLPH3, CLEC4D, GINS2,
HIF1AN, SLC6A7, MUC2, OSBP2, PNPLA4, OXR1, FRMD1, METAP2, ENTPD7, ANGPT4, TFAP2B, CYB561, SERINC5, TNFRSF9, NFASC, TMOD3, USP22, CYSRT1, PRDM2, RNF4, SINHCAF, SPEG, ARHGEF6, RTTN, TCN1,
PHF19, SPRED1, STX3, GALNT2, MBNL1, ANKH, ESPNL, ATG13, MTCH2, SAMD13, PATE3, GIMAP1-GIMAP5, ZFYVE9, PPP3R2, DISP3, RACGAP1, SLC5A7, SEPTIN8, TPD52, VXN, NYAP2, KDM5A, ATP10B, DUSP19, KLHDC7B,
ZFP3, TGIF1, GIMAP5, TAF5L, PDGFRB, NRSN1, R3HDML, PKLR, BUB3, NGFR, RAB3IL1, PITPNA, KBTBD11, GCNT1, TTBK1, TMEM150C, AMBN, HTR3C, ECM1, ARHGEF15, TSPAN5, MAFB, SYNPO, CLEC14A, GPC5,
PRDM12, SPARC, DEDD, CHI3L1, SCRN2, SAMD4B, ATP2A1, ZNF333, TXNDC17, KANSL1, GGCT, DEPTOR, ZIC3, SUMO4, SMG6, GAPVD1, BAZ1B, PATE4, BCL9L, EFNB3, STMN1, ANP32A, DDX52, TMEM170B, PAFAH1B2,
TNRC6A, FBXW8, TPM2, ZNF585A, STIP1, LARP6, SPATC1, TAOK3, ALG6, NEURL1B, FOXR2, TRIM41, ADGRF3, SIRT2, SLC39A1, MANEAL, PBRM1, OSBP, ZNF664, UBE2A, ASB1, RAB12, NPTXR, DTWD2, DPYD,
DSC2, LSM14A, EPG5, CPSF2, RBX1, PPP2R2A, TM6SF2, MAPKAP1, SLC9C2, INSL3, DNASE2, SUMO2, GBA2, USP48, CPEB4, RIC8A, TMEM135, NEK7, JPH4, MANSC1, CAPN8, ZNF548, AFAP1L1, CDR2, MDFIC,
ABL1, CDT1, GPRIN1, ZNF507, TNNI1, CHUK, SIGLEC14, CYRIA, APC, LARP1, LPCAT2, NUDT11, PXT1, OTUB1, CASR, ATAT1, ARHGAP32, CBX7, AKNA, LAMA4, SAMD8, GRIPAP1, STX1B, CNOT2, EIF5AL1,
VASH1, ANKFY1, DUSP9, USP36, TRABD2B, ADRA2A, POLR2F, CCR1, NAB1, UBAP2L, CLEC12A, GGCX, KIR2DS5, TMC8, REEP1, CELSR2, XDH, RALB, KIR2DS3, ZBTB8A, BAHD1, PCDH9, ATP9A, COPG1, OSBPL1A,
SMIM3, SENP2, CRHR2, CA10, GIGYF1, TLNRD1, MINK1, CACNA1C, ALDH16A1, ITPKA, IKZF1, ABCF2, INCA1, CCND1, ADORA2A, PABPN1, COMMD6, POU3F4, NCOR1, SLC22A8, TRDN, TMT1A, VAMP3, SPTLC3, NICN1,
ZBTB10, CDCA3, KHDRBS1, KRTAP2-3, PRKCQ, TOMM6, STXBP1, TBP, GSPT1, FOXD4, ACHE, ADARB1, PPHLN1, BCL2L2-PABPN1, RBM43, PPP1R12B, DNHD1, MMP16, SARM1, BPIFA2, SIDT1, LOXL1, PTPN1, CORIN, FAM120C,
ATOH8, RAPGEF2, TLCD2, CFAP90, GDI1, CASQ2, ZNF562, HSP90B1, MYOZ1, CPLX4, DPY19L4, PGGHG, SYNGAP1, PCGF2, SEMA4C, HMCN1, CALCA, PPIA, NAA60, ZNF740, CDSN, SIK1, GLYR1, ANKRD26, SDHAF1,
POU2AF1, IPO13, SLC25A18, GNAI3, PEX5, RPS24, CES2, RPS29, TPTE, WDR5, NRM, DGCR8, FABP2, ZNFX1, NCOA1, MRPL42, SELENOI, LY6S-AS1, PSIP1, EEIG2, CDC42, HOXA2, DACT1, HHLA1, PLAC4,
SLCO2A1, SLC6A20, FATE1, CERS5, FOXD4L1, DAPP1, KNSTRN

Gene list: hsa-miR-3179
Link: http://www.targetscan.org/cgi-bin/targetscan/vert_70/targetscan.cgi?mirg=hsa-miR-3179
